Phenotype: phenotypic switching: decreased
Species: Candida albicans SC5314
Database: Candida Genome Database phenotype annotations
Description: The ability to undergo a reversible change from one distinct phenotype to another, resulting from changes in gene expression rather than from mutation. Cells in a specific phenotypic state have a distinct cellular morphology, which may be reflected in distinct colony morphology and different cellular properties, such as the ability to mate. A well-known example of phenotypic switching is the white-opaque switch of Candida albicans.

Genes whose perturbation gives this phenotype (24):
- CPP1 (tyrosine/serine/threonine protein phosphatase): null, homozygous diploid, classical genetics, SC medium, white-to-opaque switching PMID:28431022
- CYR1 (adenylate cyclase): null, homozygous diploid, classical genetics, air or 1% CO2, white-to-opaque switching PMID:19200725
- CZF1 (Zn(II)2Cys6 transcription factor CZRF1): null, heterozygous diploid, classical genetics PMID:40779608; null, homozygous diploid, classical genetics, MTLa/MTLa background, white-to-opaque switching PMID:19200725; null, homozygous diploid, classical genetics, decreased induction of white-to-opaque switching by CO2 PMID:19200725
- EFG1 (KilA-N domain-containing central transcriptional regulator EFG1): null, heterozygous diploid, classical genetics, opaque-to-white switching PMID:10692363; null, homozygous diploid, classical genetics, GlcNAc , 37 deg, 5% CO2, opaque-to-white switchinh frequency PMID:30996111; null, homozygous diploid, classical genetics, MTLa/MTLa background, opaque-to-white switching PMID:17880264
- ESA1 (NuA4 histone acetyltransferase complex catalytic subunit): null, homozygous diploid, classical genetics, in 20% CO2 stimulation at 25 deg C PMID:40988556
- FGR3 (Fgr3p): null, homozygous diploid, classical genetics, in 20% CO2 PMID:26112173
- FUN30: reduction of function, homozygous diploid, classical genetics PMID:36896644; null, homozygous diploid, classical genetics, switching induced by CO2 alone and CO2 plus GlcNAc, reduced from 80% switching to 60% switching PMID:36896644
- HOS2 (histone deacetylase): null, homozygous diploid, classical genetics, MTLa/MTLa background, white-to-opaque switching PMID:19555456
- HST1 (histone deacetylase): null, homozygous diploid, classical genetics, MTLa/MTLa background, opaque-to-white switching PMID:19555456
- HST2 (histone deacetylase): null, homozygous diploid, classical genetics, MTLa/MTLa background, white-to-opaque switching PMID:19555456
- HST3 (NAD-dependent histone deacetylase): overexpression, heterozygous diploid, classical genetics, ectopic expression of HST3 blocks genotoxin induced white-to-opaque switching PMID:21749487
- NAT4 (Nat4p): null, homozygous diploid, classical genetics, MTLa/MTLa background, white-to-opaque switching PMID:19555456
- NCE103 (carbonate dehydratase): null, homozygous diploid, classical genetics, 1% CO2, white-to-opaque switching PMID:19200725
- OFI1 (Ofi1p): null, homozygous diploid, classical genetics, mutant remains in white state even under inducing conditions for switching to opaque PMID:38167837; null, homozygous diploid, classical genetics, Lee's GlcNAc medium, mtlalpha mutant, white-to-opaque switching frequency PMID:25757952
- RAS1 (Ras family GTPase): null, homozygous diploid, classical genetics, air or 1% CO2, white-to-opaque switching PMID:19200725; repressible, heterozygous diploid, classical genetics, GlcNAc medium -met -cys (repressing conditions) PMID:20300604
- RHO1 (Rho family GTPase): activation, homozygous diploid, classical genetics PMID:29343748; overexpression, homozygous diploid, classical genetics PMID:29343748
- RTT109 (H3 histone acetyltransferase): null, homozygous diploid, classical genetics, reduced spontaneous opaque cell-type formation compared with the wild-type alpha/alpha strain PMID:21749487
- SAC7 (Sac7p): null, haploid, classical genetics PMID:29343748; null, homozygous diploid, classical genetics PMID:29343748
- SET3 (histone-binding protein): null, homozygous diploid, classical genetics, MTLa/MTLa background, white-to-opaque switching PMID:19555456
- SFL2 (Sfl2p): null, homozygous diploid, classical genetics, GlcNAc , 37 deg, 5% CO2, opaque-to-white switchinh frequency PMID:30996111
- TPK1 (cAMP-dependent protein kinase catalytic subunit TPK1): overexpression, homozygous diploid, classical genetics PMID:28370450
- WOR1 (transcription factor WOR1): null, heterozygous diploid, classical genetics, white-to-opaque switching PMID:16950924; null, heterozygous diploid, classical genetics PMID:40779608; null, homozygous diploid, classical genetics, white-to-opaque switching; defect is not rescued by high (20%) CO2 PMID:19200725
- WOR2 (Zn(II)2Cys6 transcription factor WOR2): null, heterozygous diploid, classical genetics PMID:40779608
- WOR4 (Wor4p): null, homozygous diploid, classical genetics PMID:26772749; null, heterozygous diploid, classical genetics PMID:40779608
